Organism: Homo sapiens
Source: DisGeNET, all sources
Class: Finding

Score 0.1 to 0.3 (31):
APC, ATP6V1B2, RUNX2, DHCR7, DVL1, DVL3, EXT1, ACSL4, FGF3, FZD2, HSPG2, KCNH1, NHS, ROR2, RPS23, TRPS1, WNT5A, OFD1, RECQL4, PIGL, ADAMTS3, AMMECR1, KCNE5, C2CD3, DYNC2LI1,
BCOR, NXN, FAT4, ASXL3, DDX59, CCBE1

Disease: Tooth, Supernumerary
UMLS: C0040457
